Organism: Homo sapiens
Source: Enrichr library Rummagene transcription factors
Set type: gene sets mined from supplementary tables of open-access papers
Resource: https://rummagene.com/

Genes (98):
ACSL4, ACTN1, ADAM15, ADCY9, ADGRL3, AK2, AKTIP, ANK1, ANKRD9, ARHGEF6, ATP2A1, B4GALNT2, BCL11B, CBX8, CCR6, CD163, CD22, CD70, CETN3, CPA3, CREBL2, CTSW, CYFIP1, DHRS9, DHX36,
DLG3, DNASE1L3, DOK2, DPP4, EGF, ENPP5, ERG, ERMP1, ESCO1, FAM161B, FCGR2A, FGGY, FOXG1, G0S2, GAMT, GAS2L3, GPT2, GRIK2, GRN, H2BC5, HLA-DQB1, HLA-DQB2, HMMR, HS6ST2, IFI27,
IFI27L1, IFI27L2, IL7R, IMPA2, IQGAP2, ITGB3, JAZF1, KLHL14, LEF1, MAP3K9, MAPK8, MARCKS, MDM4, MEF2C, MEPE, MKI67, MPPED2, MS4A3, NDUFB10, NFATC2, NFIA, NMT2, NPHP1, PCMT1, PLSCR4,
PPM1J, PPP2R2B, PRDX6, PRKCH, PROK2, RBPMS, RNF114, RTL4, SCIN, SFRP1, SLC39A4, SLC39A8, SMTN, SRCIN1, SRGN, TAPBPL, TBXA2R, TBXT, TMOD1, TPM4, UROS, VEGFD, ZBP1

Set: PMC6962646-mmc2.xlsx-StemCell Genesets 2018-LIN28A LIN28A
Study: PMC6962646
